Organism: Homo sapiens
Source: Harmonizome dataset GeneSigDB Published Gene Signatures
Set type: PubMedID
Association: gene-PubMedID associations by PubMedID of publication reporting gene signature
Measurement: association by data aggregation

Genes (7):
RANBP9, L3MBTL1, PRPS2, SRPRB, DGCR2, MAL, HNMT

Gene list: 19318476-table2
Study: PMID:19318476
Link: http://genesigdb.org/genesigdb/signaturedetail.jsp?signatureId=19318476-table2
